DLCT6b_110, allen brain
Homo sapiens, Human Reference Atlas ASCT+B tables

Located in: gray matter of forebrain
Organ: allen brain
References: Siletti, Kimberly et al. 2022. "Transcriptomic diversity of cell types across the adult human brain." bioRxiv. https://doi.org/10.1101/2022.10.12.511898; https://doi.org/10.1101/2022.10.12.511898

Gene markers (4):
CAV1, RP11-640F22.1, SULF1, TRIM22
